BTG Family Proteins and Cell Cycle Regulation
Mus musculus, SMPDB, Enrichment Map gene sets

Identifier: SMP0063773
Note: members projected from human orthologs

Genes (10):
- Btg1 (BTG anti-proliferation factor 1)
- Btg2 (BTG anti-proliferation factor 2)
- Ccnd1 (cyclin D1)
- Chaf1a (chromatin assembly factor 1, subunit A)
- Fgf1 (fibroblast growth factor 1)
- Hoxb9 (homeobox B9)
- Ngf (nerve growth factor)
- Prmt1 (protein arginine N-methyltransferase 1)
- Rb1 (RB transcriptional corepressor 1)
- Trp53 (transformation related protein 53)
